Organism: Aspergillus nidulans FGSC A4
Source: Gene Ontology annotations
Aspect: molecular function
Evidence codes: IBA biological aspect of ancestor

Genes annotated directly (1):
- alkA: enables, IBA

GO term: DNA-3-methyladenine glycosylase activity
Catalysis of the reaction: DNA containing 3-methyladenine + H2O = DNA with abasic site + 3-methyladenine. This reaction is the hydrolysis of DNA by cleavage of the N-C1' glycosidic bond between the damaged DNA 3-methyladenine and the deoxyribose sugar to remove the 3-methyladenine, leaving an abasic site.
Identifier: GO:0008725
Synonyms: DNA-3-methyladenine glycosylase I activity
Parent terms: is a DNA-3-methylbase glycosylase activity
